GOLGA6L6 (Homo sapiens): relations recorded in curated interaction databases

GOLGA6L6 interacts with GOLGA6L2 (BioGRID) [PMID 33961781].